# RP11-649A18.4

Organism: Homo sapiens
Source: miEAA, NPInter mature

microRNAs (8):
- hsa-miR-106b-3p
- hsa-miR-93-3p
- hsa-miR-526b-3p
- hsa-miR-519d-3p
- hsa-miR-219a-5p
- hsa-miR-106a-3p
- hsa-miR-20b-3p
- hsa-miR-340-5p
